Relations of Homo sapiens ZNF334 in MSigDB transcription factor motif sets, through Pathway Commons

ZNF334 has its expression controlled by DBP.